Organism: Mus musculus
Source: miEAA, GO Annotations indirect mature

microRNAs (2):
mmu-miR-149-5p, mmu-miR-24-3p

microRNA set: protein-containing complex organization (GO:0043933)
